dach1
Homo sapiens, Harmonizome dataset GeneRIF Biological Term Annotations

dachshund family transcription factor 1. This gene encodes a chromatin-associated protein that associates with other DNA-binding transcription factors to regulate gene expression and cell fate determination during development. The protein contains a Ski domain that is highly conserved from Drosophila to human. Expression of this gene is lost in some forms of metastatic cancer, and is correlated with poor prognosis. Multiple transcript variants encoding different isoforms have been found for this gene. [provided by RefSeq, Sep 2009] (NCBI Entrez Gene Database, 1602)

Set type: biological term
Association: gene-biological term associations from literature-supported statements describing functions of genes
Measurement: association by literature curation

Genes (10):
FOXM1, CCND1, SMAD4, TP53, YBX1, ESR1, DACH1, HOXA9, TNFSF11, TGFB1
